GO term: phosphatidylethanolamine flippase activity
Species: Candida tropicalis MYA-3404
Database: Gene Ontology annotations
Description: Catalysis of the movement of phosphatidylethanolamine from the exoplasmic to the cytosolic leaflet of a membrane, using energy from the hydrolysis of ATP.
Identifier: GO:0090555
Synonyms: phosphatidylethanolamine flippase activity (exoplasmic to cytosolic leaflet)
Parent terms: is a glycerophospholipid flippase activity
Aspect: molecular function
Evidence codes: IEA electronic annotation

Genes annotated directly (1):
- CTRG_00286 (pleiotropic drug resistance family ABC transporter): enables, IEA
